Chloracne
Homo sapiens, Comparative Toxicogenomics Database

Identifier: MESH:D054506

Marker or mechanism genes (33):
- AHNAK (AHNAK nucleoprotein): PMID 17101203
- ANKRD55 (ankyrin repeat domain 55): PMID 17101203
- BTG2 (BTG anti-proliferation factor 2): PMID 17101203
- CD28 (CD28 molecule): PMID 17101203
- CDK6 (cyclin dependent kinase 6): PMID 17101203
- CDKN1B (cyclin dependent kinase inhibitor 1B): PMID 17101203
- CREM (cAMP responsive element modulator): PMID 17101203
- CX3CR1 (C-X3-C motif chemokine receptor 1): PMID 17101203
- CYCS (cytochrome c, somatic): PMID 17101203
- EGFR (epidermal growth factor receptor): PMID 21237254
- EPPK1 (epiplakin 1): PMID 17101203
- FRMD3 (FERM domain containing 3): PMID 17101203
- GADD45A (growth arrest and DNA damage inducible alpha): PMID 17101203
- GSTM1 (glutathione S-transferase mu 1): PMID 17101203
- GSTM3 (glutathione S-transferase mu 3): PMID 17101203
- HBA1 (hemoglobin subunit alpha 1): PMID 17101203
- HBA2 (hemoglobin subunit alpha 2): PMID 17101203
- HBB (hemoglobin subunit beta): PMID 17101203
- HBD (hemoglobin subunit delta): PMID 17101203
- HBG1 (hemoglobin subunit gamma 1): PMID 17101203
- INTS13 (integrator complex subunit 13): PMID 17101203
- ITGB2 (integrin subunit beta 2): PMID 17101203
- KRT17 (keratin 17): PMID 21237254
- NT5C3A (5'-nucleotidase, cytosolic IIIA): PMID 17101203
- OSM (oncostatin M): PMID 17101203
- PTGER4 (prostaglandin E receptor 4): PMID 17101203
- RAB11A (RAB11A, member RAS oncogene family): PMID 17101203
- RPA1 (replication protein A1): PMID 17101203
- RSU1 (Ras suppressor protein 1): PMID 17101203
- SERPINB9 (serpin family B member 9): PMID 17101203
- TGM1 (transglutaminase 1): PMID 21237254
- TOB1 (transducer of ERBB2, 1): PMID 17101203
- ZNF683 (zinc finger protein 683): PMID 17101203
